Gene set: Acute myeloblastic leukemia type 3
Species: Homo sapiens
Database: Enrichr library Rare Diseases GeneRIF ARCHS4 Predictions
Set type: genes associated with a disease
Resource: https://www.ncbi.nlm.nih.gov/gene/about-generif

Genes (200):
C5AR1, SBNO2, MX2, LGALS9, OSCAR, LYN, NCF1, SLC15A3, PTAFR, APOBR, ATG16L2, PLCB2, GRK6, KDM2A, PILRA, VSIR, PACS1, CFP, NRROS, RHOG, ADAM8, LRP10, PARP10, R3HDM4, GPSM3,
TRAPPC14, SH3BP1, ITGAX, LILRB3, STAT6, LCP1, SSH2, NFKB2, FMNL1, HCLS1, CSF2RB, NCF2, TEP1, CHST15, RELT, OGFR, TRIM25, LITAF, PIK3R5, PIK3CD, DNM2, LRRC25, MYO1F, STX11, APBB1IP,
TBC1D2B, PLEKHO2, AP5B1, TRAPPC10, EMILIN2, PRKCD, CSK, NOD2, RAPGEF1, ABTB1, ARHGAP4, SPI1, ZNF710, HLA-E, CCDC88B, MAP3K3, CHST11, DENND3, PPP1R18, CD53, TLR2, UNC13D, ADGRE2, STK40, EVI2B,
BCL3, NCF1C, ARHGEF2, LRCH4, KLF13, MGAT1, KDM6B, ARHGAP30, HLA-A, RASSF2, ADGRE5, ISY1-RAB43, EML3, MCL1, HLA-B, SIGLEC9, IL6R, ARHGAP45, RASSF5, ELL, GMIP, STXBP2, NCKAP1L, AOAH, MYO9B,
XPO6, TYK2, ARHGEF1, LILRB2, IGF2R, SUN2, MAN2B1, TGFB1, PPM1M, TCIRG1, TLN1, FGR, ALOX5, LILRA1, HCK, MYO1G, IKZF1, PTPN6, NLRC5, GAK, DOCK2, FBRS, PRMT2IP, IL17RA, UNC93B1,
WIPF1, TAP1, TBXAS1, PREX1, CORO1A, SMAP2, MAPKAPK2, TLR4, VASP, TYMP, TNIP1, ARHGAP9, DENND4B, ARHGAP25, CD4, GBP2, DOCK8, NCF1B, SIPA1, LSP1, CYTH4, RAB35, SHKBP1, LCP2, NBEAL2,
RPS6KA1, ARHGAP27, PTK2B, FCGR2C, EHBP1L1, CDC42SE1, MPEG1, PIK3AP1, TLR8, ELF4, FERMT3, SECTM1, LAPTM5, COTL1, ARRB2, EFHD2, CD300LB, THEMIS2, ZDHHC18, ARAP1, WAS, ITGAM, NFAM1, GNAI2, TNFRSF14,
ADCY7, PBX2, RIN3, PPP6R1, ABCA7, SLC6A6, MSN, CCR1, TMEM127, PARVG, TNFRSF1B, ANXA11, NCF4, NADK, EHD1, RARA, CYTH1, DOK3, GRK2, IL10RA, STAT5B, CTSS, AKNA, ZYX, CTDSP1
